# oxidative stress resistance: abnormal

Organism: Candida albicans SC5314
Source: Candida Genome Database phenotype annotations

The level of resistance to oxidative stress.

Genes whose perturbation gives this phenotype (6):
- CNB1 (calcineurin regulatory subunit B): null, homozygous diploid, classical genetics, mutant fails to adapt to oxidative stress PMID:37750683
- CAP1 (DNA-binding transcription factor): null, homozygous diploid, classical genetics, mutant no longer shows enhanced oxidative stress damage in the presence of H202 and halofantrine hyd PMID:38397821; null, homozygous diploid, classical genetics, mutant fails to adapt to oxidative stress PMID:37750683
- HOG1 (mitogen-activated protein kinase): null, homozygous diploid, classical genetics, mutant fails to respond to oxidative stress PMID:37750683
- YBP1 (Ybp1p): null, homozygous diploid, classical genetics, mutant no longer shows enhanced oxidative stress damage in the presence of H202 and halofantrine hyd PMID:38397821
- CCH1 (Cch1p): null, homozygous diploid, classical genetics, mutant fails to adapt to oxidative stress PMID:37750683
- MKC1 (mitogen-activated serine/threonine-protein kinase): null, homozygous diploid, classical genetics, fails to translocate Rtg3p to the nucleus in response to ROS PMID:37769015

Further genes annotated to more specific terms (1):
MCP1

Child terms with annotated genes: oxidative stress resistance: abnormal (hydrogen peroxide) (1)
